Organism: Macaca mulatta
Source: Gene Ontology annotations
Aspect: cellular component
Evidence codes: IEA electronic annotation

Genes annotated directly: part of, IEA (5):
SNRPA, PRPF4, SF3B3, SNRPB2, SNRNP35

Further genes annotated to more specific terms (68):
- A0A1D5R225
- A0A5F7ZYR7
- A0A5F8ABQ2
- AAR2 (AAR2 splicing factor)
- AMDHD1 (amidohydrolase domain containing 1)
- CD2BP2 (CD2 cytoplasmic tail binding protein 2)
- DDX23 (DEAD-box helicase 23)
- DDX39B (DExD-box helicase 39B)
- EFTUD2 (elongation factor Tu GTP binding domain containing 2)
- F7HQG4
- HTATSF1 (HIV-1 Tat specific factor 1)
- LOC711104
- LOC719351
- LSM2 (LSM2 homolog, U6 small nuclear RNA and mRNA degradation associated)
- LSM3 (LSM3 homolog, U6 small nuclear RNA and mRNA degradation associated)
- LSM4 (LSM4 homolog, U6 small nuclear RNA and mRNA degradation associated)
- LSM5 (LSM5 homolog, U6 small nuclear RNA and mRNA degradation associated)
- LSM6 (LSM6 homolog, U6 small nuclear RNA and mRNA degradation associated)
- LSM7 (LSM7 homolog, U6 small nuclear RNA and mRNA degradation associated)
- LSM8 (LSM8 homolog, U6 small nuclear RNA associated)
- LUC7L (LUC7 like)
- LUC7L2 (LUC7 like 2, pre-mRNA splicing factor)
- LUC7L3 (LUC7 like 3 pre-mRNA splicing factor)
- PHF5A (PHD finger protein 5A)
- PPIH (peptidylprolyl isomerase H)
- PRPF3 (pre-mRNA processing factor 3)
- PRPF31 (pre-mRNA processing factor 31)
- PRPF39 (pre-mRNA processing factor 39)
- PRPF40A (pre-mRNA processing factor 40 homolog A)
- PRPF40B (pre-mRNA processing factor 40 homolog B)
- PRPF8 (pre-mRNA processing factor 8)
- RBM42 (RNA binding motif protein 42)
- RBMX2 (RNA binding motif protein X-linked 2)
- RNPC3 (RNA binding region (RNP1, RRM) containing 3)
- SART1 (spliceosome associated factor 1, recruiter of U4/U6.U5 tri-snRNP)
- SART3 (spliceosome associated factor 3, U4/U6 recycling protein)
- SF3A1 (splicing factor 3a subunit 1)
- SF3A2 (splicing factor 3a subunit 2)
- SF3A3 (splicing factor 3a subunit 3)
- SF3B1 (splicing factor 3b subunit 1)
- SF3B2 (splicing factor 3b subunit 2)
- SF3B4 (splicing factor 3b subunit 4)
- SF3B5 (splicing factor 3b subunit 5)
- SF3B6 (splicing factor 3b subunit 6)
- SNRNP200 (small nuclear ribonucleoprotein U5 subunit 200)
- SNRNP27 (small nuclear ribonucleoprotein U4/U6.U5 subunit 27)
- SNRNP40 (small nuclear ribonucleoprotein U5 subunit 40)
- SNRNP48 (small nuclear ribonucleoprotein U11/U12 subunit 48)
- SNRNP70 (small nuclear ribonucleoprotein U1 subunit 70)
- SNRPA1 (small nuclear ribonucleoprotein polypeptide A')
- SNRPB (small nuclear ribonucleoprotein polypeptides B and B1)
- SNRPC (small nuclear ribonucleoprotein polypeptide C)
- SNRPD1 (small nuclear ribonucleoprotein D1 polypeptide)
- SNRPD2 (small nuclear ribonucleoprotein D2 polypeptide)
- SNRPD3 (small nuclear ribonucleoprotein D3 polypeptide)
- SNRPE (small nuclear ribonucleoprotein polypeptide E)
- SNRPF (small nuclear ribonucleoprotein polypeptide F)
- SNRPG (small nuclear ribonucleoprotein polypeptide G)
- SNRPN (small nuclear ribonucleoprotein polypeptide N)
- SNU13 (small nuclear ribonucleoprotein 13)
- TSSC4 (tumor suppressing subtransferable candidate 4)
- TXNL4A (thioredoxin like 4A)
- TXNL4B (thioredoxin like 4B)
- U2SURP
- USP39 (ubiquitin specific peptidase 39)
- ZCRB1 (zinc finger CCHC-type and RNA binding motif containing 1)
- ZMAT2 (zinc finger matrin-type 2)
- ZRSR2 (zinc finger CCCH-type, RNA binding motif and serine/arginine rich 2)

GO term: spliceosomal snRNP complex
A small ribonucleoprotein complex involved in formation of the spliceosome.
Identifier: GO:0097525
Parent terms: is a small nuclear ribonucleoprotein complex
Child terms with annotated genes: U5 snRNP (18); U1 snRNP (22); U2 snRNP (24); U4 snRNP (11); U6 snRNP (7); U4atac snRNP (2); U6atac snRNP (1); U11/U12 snRNP (14); U4/U6 snRNP (3); spliceosomal tri-snRNP complex (35)
